Relations of Homo sapiens NFATC2 in curated interaction databases, through Pathway Commons

NFATC2 interacts with ACTL6A (BioGRID) [PMID 27637333]; ADNP (BioGRID) [PMID 27637333]; AIFM1 (BioGRID) [PMID 27637333]; ALDH18A1 (BioGRID) [PMID 27637333]; ARID1A (BioGRID) [PMID 27637333]; ATF7 (BioGRID) [PMID 27637333]; BCL11B (BioGRID) [PMID 27637333]; BEND3 (BioGRID) [PMID 27637333]; BTAF1 (BioGRID) [PMID 27637333]; CABIN1 (BioGRID) [PMID 27637333]; CACYBP (BioGRID) [PMID 27637333]; CAD (BioGRID) [PMID 27637333]; CBX1 (BioGRID) [PMID 27637333]; CBX3 (BioGRID) [PMID 27637333]; CBX5 (BioGRID) [PMID 27637333]; CEBPE (BioGRID) [PMID 27637333]; CHAF1B (BioGRID) [PMID 27637333]; CHAMP1 (BioGRID) [PMID 27637333]; CHD4 (BioGRID) [PMID 27637333]; CHEK1 (BioGRID) [PMID 27637333]; CIC (BioGRID) [PMID 29844126]; CLU (BIND) [PMID 15897878]; CNGB3 (BIND) [PMID 15897878]; CNP (BioGRID) [PMID 27637333]; CREB1 (IntAct/BioGRID) [PMID 25609649, 27637333].
NFATC2 interacts with CREBBP (IntAct/DIP/BioGRID) [PMID 9625762, 19060202]; CSE1L (IntAct/BioGRID) [PMID 21983832]; CSNK1D (BioGRID) [PMID 27637333]; CSTF1 (BioGRID) [PMID 27637333]; CTBP1 (BioGRID) [PMID 27637333]; DCAF7 (BioGRID) [PMID 27637333]; DEK (BioGRID) [PMID 27637333]; DNAJA1 (BioGRID) [PMID 27637333]; DPF2 (BioGRID) [PMID 27637333]; EBAG9 (BIND) [PMID 15897878]; EEF2 (BioGRID) [PMID 27637333]; EGR1 (BioGRID/HPRD) [PMID 12560487, 19915002, 27637333]; EGR4 (HPRD) [PMID 12560487]; EMD (BioGRID) [PMID 27637333]; ENPP2 (BIND) [PMID 15897878]; EP300 (BioGRID/HPRD) [PMID 9625762, 27637333]; ERAL1 (BioGRID) [PMID 27637333]; ERCC3 (BioGRID) [PMID 27637333]; ESR1 (IntAct/BioGRID) [PMID 31527615]; ETV6 (BioGRID) [PMID 27637333]; EXT1 (BIND) [PMID 15897878]; FGFR1 (BIND) [PMID 15897878]; FOS (BIND/IntAct/DIP/BioGRID/HPRD) [PMID 8397339, 9510247, 18172215, 27637333]; FOXK1 (BioGRID) [PMID 27637333]; FOXP1 (IntAct) [PMID 16873067].
NFATC2 interacts with FOXP2 (IntAct) [PMID 16873067]; FOXP3 (IntAct/BioGRID/HPRD) [PMID 15790681, 16873067, 19564342]; GATAD2A (BioGRID) [PMID 27637333]; GATAD2B (BioGRID) [PMID 27637333]; GNB2 (BioGRID) [PMID 23326349]; GSK3B (BioGRID) [PMID 27637333]; GTF2E2 (BIND) [PMID 15897878]; GTF2H2 (BioGRID) [PMID 27637333]; GTF2H2C (BioGRID) [PMID 27637333]; GTF2H2C_2 (BioGRID) [PMID 27637333]; GTF3C4 (BioGRID) [PMID 27637333]; GTF3C5 (BioGRID) [PMID 27637333]; HADHA (BioGRID) [PMID 27637333]; HDAC1 (BioGRID) [PMID 27637333]; HERC5 (BioGRID) [PMID 34147029]; HERPUD1 (BIND) [PMID 15897878]; HEY1 (BIND) [PMID 15897878]; HIRA (BioGRID) [PMID 27637333]; HLTF (BioGRID) [PMID 27637333]; HNF4A (BIND) [PMID 14988562]; HNRNPA1 (BioGRID) [PMID 22446626]; HSPA1A (BioGRID) [PMID 27637333]; HSPA1B (BioGRID) [PMID 27637333]; HSPA5 (BioGRID) [PMID 27637333]; HSPA7 (BioGRID) [PMID 27637333].
NFATC2 interacts with HSPA8 (BioGRID) [PMID 27637333]; HSPA9 (BioGRID) [PMID 27637333]; HSPH1 (BioGRID) [PMID 27637333]; IDH3A (BioGRID) [PMID 27637333]; IDH3B (BioGRID) [PMID 27637333]; IFI16 (BioGRID) [PMID 27637333]; IKZF1 (BioGRID) [PMID 27637333]; IKZF2 (BioGRID) [PMID 27637333]; IL17F (IntAct) [PMID 33179750]; IL2 (IntAct) [PMID 18769450, 20557936]; IQGAP1 (IntAct/BioGRID) [PMID 21983832]; IRF2BP1 (BioGRID) [PMID 27637333]; IRF2BP2 (BioGRID) [PMID 21576369, 27637333]; IRF4 (BioGRID/HPRD) [PMID 11956291]; IRF7 (BioGRID) [PMID 35792897]; JUN (BIND/IntAct/DIP/BioGRID/HPRD) [PMID 8397339, 9510247, 18172215, 20557936, 25609649, 27637333]; JUNB (BioGRID) [PMID 27637333]; JUND (BioGRID) [PMID 27637333]; KDM1A (BioGRID) [PMID 27637333]; KIF2C (BioGRID) [PMID 27637333]; KIF4A (BioGRID) [PMID 27637333]; KPNB1 (BioGRID) [PMID 21278340]; LEF1 (BioGRID) [PMID 27637333]; LIG3 (BioGRID) [PMID 27637333]; LRRC47 (BioGRID) [PMID 27637333].
NFATC2 interacts with LRRK2 (IntAct/BioGRID) [PMID 21983832]; MACROH2A1 (BioGRID) [PMID 27637333]; MAFG (BioGRID) [PMID 27637333]; MAFK (BioGRID) [PMID 27637333]; MAPK8 (BioGRID) [PMID 15184502]; MAPK9 (BioGRID) [PMID 15184502, 15958558]; MBD3 (BioGRID) [PMID 27637333]; MCM2 (BioGRID) [PMID 27637333]; MCRS1 (BioGRID) [PMID 27637333]; MED31 (IntAct/BioGRID/HPRD) [PMID 16169070]; MEF2D (BioGRID/HPRD) [PMID 10944115]; MRE11 (BioGRID) [PMID 27637333]; MRPL17 (BioGRID) [PMID 27637333]; MRPL39 (BioGRID) [PMID 27637333]; MTA1 (BioGRID) [PMID 27637333]; MTA2 (BioGRID) [PMID 27637333]; MTHFD2 (BioGRID) [PMID 27637333]; MTUS1 (BIND) [PMID 15897878]; MYC (BIND) [PMID 15897878]; NFATC1 (BioGRID) [PMID 27637333]; NFYB (BioGRID) [PMID 27637333]; NFYC (BioGRID) [PMID 27637333]; NKX2-1 (BioGRID) [PMID 28192407]; NUDC (BioGRID) [PMID 27637333]; PARP1 (BioGRID) [PMID 27637333].
NFATC2 interacts with PBK (BIND) [PMID 15897878]; PENK (BIND) [PMID 15897878]; PIN1 (BioGRID/HPRD) [PMID 11356192]; PLK1 (BioGRID) [PMID 27637333]; PMPCB (BioGRID) [PMID 27637333]; POGZ (BioGRID) [PMID 27637333]; POLDIP2 (BioGRID) [PMID 27637333]; POLG (BioGRID) [PMID 27637333]; POLR1C (BioGRID) [PMID 27637333]; PPP1CA (BioGRID) [PMID 27637333]; PPP2R1A (IntAct/BioGRID) [PMID 21983832]; PPP3CA (IntAct/DIP) [PMID 24954618]; PPP3CB (HPRD) [PMID 8631904, 9660947]; PRDM15 (BioGRID) [PMID 27637333]; PRKCZ (BioGRID/HPRD) [PMID 12021260]; PRKDC (BioGRID) [PMID 27637333]; PSCA (BIND) [PMID 15897878]; PVT1 (BIND) [PMID 15897878]; RAD50 (BioGRID) [PMID 27637333]; RANBP2 (BioGRID) [PMID 27637333]; RANBP9 (BioGRID) [PMID 27637333]; RB1 (BioGRID) [PMID 27637333]; RBBP4 (BioGRID) [PMID 27637333]; RCOR1 (BioGRID) [PMID 27637333]; RFC2 (BioGRID) [PMID 27637333].
NFATC2 interacts with RFC3 (BioGRID) [PMID 27637333]; RFC4 (BioGRID) [PMID 27637333]; RFC5 (BioGRID) [PMID 27637333]; RIPK2 (IntAct) [PMID 17353931]; RNGTT (BioGRID) [PMID 27637333]; RPA1 (BioGRID) [PMID 27637333]; RPA2 (BioGRID) [PMID 27637333]; RPA3 (BioGRID) [PMID 27637333]; RPL23 (BioGRID) [PMID 27637333]; RPTOR (BioGRID) [PMID 27637333]; RRM2B (BIND) [PMID 15897878]; RUNX1 (BioGRID) [PMID 27637333]; SATB1 (BioGRID) [PMID 27637333]; SCAI (BioGRID) [PMID 27637333]; SCARA5 (BIND) [PMID 15897878]; SDHA (BioGRID) [PMID 27637333]; SMARCA4 (BioGRID) [PMID 27637333]; SMARCA5 (BioGRID) [PMID 27637333]; SMARCC1 (BioGRID) [PMID 27637333]; SMARCC2 (BioGRID) [PMID 27637333]; SMARCD1 (BioGRID) [PMID 27637333]; SMARCD2 (BioGRID) [PMID 27637333]; SMARCE1 (BioGRID) [PMID 27637333]; SOCS3 (BioGRID) [PMID 11970967]; SSBP1 (BioGRID) [PMID 27637333].
NFATC2 interacts with SSRP1 (BioGRID) [PMID 27637333]; STAR (BIND) [PMID 15897878]; SUCLA2 (BioGRID) [PMID 27637333]; SUPT5H (BioGRID) [PMID 27637333]; SUPT6H (BioGRID) [PMID 27637333]; SUV39H1 (BioGRID) [PMID 22079596]; TAF9 (BioGRID) [PMID 10821850]; TCF12 (BioGRID) [PMID 27637333]; TCP1 (BioGRID) [PMID 27637333]; TFAM (BioGRID) [PMID 27637333]; TFAP4 (BioGRID) [PMID 19505873]; TIMM50 (BioGRID) [PMID 27637333]; TLK1 (BioGRID) [PMID 27637333]; TLK2 (BioGRID) [PMID 27637333]; TNFRSF10B (BIND) [PMID 15897878]; TNPO1 (IntAct/BioGRID) [PMID 21983832]; TP53BP1 (BioGRID) [PMID 27637333]; TP53INP1 (BIND) [PMID 15897878]; TRIM55 (BIND) [PMID 15897878]; TRRAP (BioGRID) [PMID 27637333]; TUBA1A (BioGRID) [PMID 21278340]; TUFM (BioGRID) [PMID 27637333]; UBE2S (BioGRID) [PMID 27637333]; UHRF1 (BioGRID) [PMID 27637333]; UQCRC2 (BioGRID) [PMID 27637333].
NFATC2 interacts with USP22 (IntAct/BioGRID) [PMID 24561192]; VAPA (BioGRID) [PMID 27637333]; VAPB (BioGRID) [PMID 27637333]; VIM (IntAct/BioGRID/HPRD) [PMID 16169070]; VIRMA (BioGRID) [PMID 29507755]; VRK2 (IntAct) [PMID 23105117]; WDR26 (BioGRID) [PMID 27637333]; WDR48 (BioGRID) [PMID 27637333]; XRCC1 (BioGRID) [PMID 27637333]; XRCC5 (BioGRID) [PMID 27637333]; XRCC6 (BioGRID) [PMID 27637333]; YWHAB (BioGRID) [PMID 27637333]; YWHAE (BioGRID) [PMID 27637333]; YWHAG (BioGRID) [PMID 27637333]; YWHAQ (BioGRID/HPRD) [PMID 8943202, 10611249, 27637333]; YWHAZ (BioGRID/HPRD) [PMID 10611249, 27637333]; ZFAT (BIND) [PMID 15897878]; ZMYM2 (BioGRID) [PMID 27637333]; ZNF131 (BioGRID) [PMID 27637333]; ZNF148 (BioGRID) [PMID 27637333]; ZNF217 (BioGRID) [PMID 27637333]; ZNF24 (BioGRID) [PMID 27637333]; ZNF384 (BioGRID) [PMID 27637333]; ZRANB1 (BioGRID) [PMID 35944360].
NFATC2 is in a complex with FOS (IntAct/CORUM) [PMID 9510247, 12370307, 14668816, 14681455]; JUN (IntAct/CORUM) [PMID 9510247, 12370307, 14668816, 14681455].